Organism: Mus musculus
Source: Alliance of Genome Resources disease annotations
Evidence codes: IEA electronic annotation

Associated genes (1):
- Zfp292 (zinc finger protein 292): implicated via orthology, IEA based on ZNF292 (Hsa)

Disease: autosomal dominant intellectual developmental disorder 64
An autosomal dominant intellectual developmental disorder characterized by mildly to severely impaired intellectual development (ID) with speech delays that has material basis in heterozygous mutation in the ZNF292 gene on chromosome 6q14.
Identifier: DOID:0061037
Synonyms: autosomal dominant mental retardation 64; MRD64
Parent terms: is a autosomal dominant intellectual developmental disorder
